histone H3R8 arginine deiminase activity
Bos taurus, Gene Ontology annotations

Catalysis of the reaction: H2O + histone H3 L-arginyl (position 8)= histone H3 L-citrullyl (position 8) + NH4+, resulting in histone H3 citrullination at position 8.

Identifier: GO:0140796
Synonyms: H3-R8 citrullination; histone H3-R8 arginine deiminase activity; histone-arginine deiminase activity (H3-R8 specific)
Parent terms: is a histone H3 arginine deiminase activity
Aspect: molecular function
Evidence codes: IEA electronic annotation

Genes annotated directly (1):
- PADI4 (peptidyl arginine deiminase 4): enables, IEA
